Organism: Rattus norvegicus
Source: Gene Ontology annotations
Aspect: biological process
Evidence codes: IBA biological aspect of ancestor

Genes annotated directly (1):
- Acmsd (aminocarboxymuconate semialdehyde decarboxylase): involved in, IBA

Further genes annotated to more specific terms (53):
Abcc2, Abcg2, Akr1a1, Akr1b1, Akr1b10, Akr1b15, Akr1c1, Akr1c12, Akr1c12l1, Akr1c13, Akr1c14, Akr1c19, Akr1c2, Akr1c3, Akr7a2, Akr7a3, Arl1, As3mt, Asip, Bcl2, Bdh2, Cbr4, Cited1, Cyp1a1, Cyp1a2,
Cyp1b1, Cyp2a1, Cyp2a2, Cyp2a3, Cyp2ac1, Cyp2d4, Cyp2w1, Dct, Fmo1, Fmo2, Gsta3, Hemk2, Mc1r, Myo5a, Nfe2l2, Oca2, Pam, Pmel, Pon3, Prkce, Slc45a2, Trpc1, Tyr, Tyrp1, Ugt1a7c,
Ugt1a8, Ugt1a9, Vhl

GO term: secondary metabolic process
The chemical reactions and pathways resulting in many of the chemical changes of compounds that are not necessarily required for growth and maintenance of cells, and are often unique to a taxon. In multicellular organisms secondary metabolism is generally carried out in specific cell types, and may be useful for the organism as a whole. In unicellular organisms, secondary metabolism is often used for the production of antibiotics or for the utilization and acquisition of unusual nutrients.
Identifier: GO:0019748
Synonyms: secondary metabolism; secondary metabolite metabolic process; secondary metabolite metabolism
Parent terms: is a metabolic process
Child terms with annotated genes: melanin metabolic process (13); siderophore metabolic process (1); toxin metabolic process (17); phenylpropanoid metabolic process (9); polyketide metabolic process (14); penicillin metabolic process (1); secondary metabolite biosynthetic process (13)
